Relations of Homo sapiens COX15 in curated interaction databases, through Pathway Commons

COX15 interacts with ABCB7 (BioGRID) [PMID 32877691]; ABCD3 (BioGRID) [PMID 32877691]; ACAD9 (BioGRID) [PMID 32877691]; ACIN1 (IntAct/BioGRID) [PMID 29128334]; ACOT1 (BioGRID) [PMID 32877691]; ACOT2 (BioGRID) [PMID 32877691]; ACTN1 (IntAct/BioGRID) [PMID 29128334]; ADAR (IntAct/BioGRID) [PMID 29128334]; AFG3L2 (BioGRID) [PMID 32877691]; AIFM1 (IntAct/BioGRID) [PMID 29568061, 34079125]; AIMP1 (IntAct/BioGRID) [PMID 29128334]; AKAP1 (BioGRID) [PMID 34079125]; ALYREF (IntAct/BioGRID) [PMID 29128334]; APOO (BioGRID) [PMID 32877691]; APP (IntAct/BioGRID) [PMID 25959826]; AQP3 (BioGRID) [PMID 33961781]; ARF1 (IntAct/BioGRID) [PMID 29128334]; ATAD3A (IntAct/BioGRID) [PMID 29128334, 32877691]; ATAD3B (BioGRID) [PMID 32877691]; ATP1A1 (IntAct/BioGRID) [PMID 29128334]; ATP2A1 (IntAct/BioGRID) [PMID 29128334]; ATP2A3 (BioGRID) [PMID 33961781]; ATP5F1C (IntAct/BioGRID) [PMID 29128334, 33961781]; ATP5MF (IntAct/BioGRID) [PMID 29128334]; ATP5PB (BioGRID) [PMID 32877691].
COX15 interacts with ATP5PD (IntAct/BioGRID) [PMID 29128334]; ATP5PF (BioGRID) [PMID 33961781]; BANF1 (IntAct/BioGRID) [PMID 29128334]; BLM (IntAct/BioGRID) [PMID 29128334]; BOLA2 (IntAct/BioGRID) [PMID 29128334]; BOLA2B (IntAct/BioGRID) [PMID 29128334]; BRD7 (BioGRID) [PMID 30940648]; CANX (IntAct/BioGRID) [PMID 29128334, 29568061]; CAPZB (IntAct/BioGRID) [PMID 29128334]; CCDC90B (BioGRID) [PMID 32877691]; CCNF (BioGRID) [PMID 36114006]; CDK1 (IntAct/BioGRID) [PMID 29128334]; CDK7 (BioGRID) [PMID 36042349]; CENPV (IntAct/BioGRID) [PMID 29128334]; CHCHD3 (BioGRID) [PMID 32877691]; CHCHD6 (BioGRID) [PMID 32877691]; CHMP4A (IntAct/BioGRID) [PMID 29128334]; CHMP4B (IntAct/BioGRID) [PMID 29128334]; CHTOP (IntAct/BioGRID) [PMID 29128334]; CLCC1 (IntAct/BioGRID) [PMID 29128334]; CLEC16A (BioGRID) [PMID 36538041]; CLN3 (IntAct/BioGRID) [PMID 20562859, 23464991]; CLPB (BioGRID) [PMID 32877691]; CLUH (BioGRID) [PMID 32877691]; COA3 (IntAct) [PMID 23260140].
COX15 interacts with COA7 (BioGRID) [PMID 32877691]; COQ9 (BioGRID) [PMID 27499296]; COX14 (IntAct/BioGRID) [PMID 29568061]; COX4I1 (IntAct/BioGRID) [PMID 29568061, 32877691, 34079125]; COX5A (BioGRID) [PMID 32877691]; COX7A2 (IntAct/BioGRID) [PMID 29128334]; CPT2 (BioGRID) [PMID 32877691]; CRELD1 (BioGRID) [PMID 33961781]; CYB5B (IntAct/BioGRID) [PMID 29128334]; CYC1 (BioGRID) [PMID 22939629]; DAP3 (BioGRID) [PMID 32877691]; DBN1 (IntAct/BioGRID) [PMID 29128334]; DCD (IntAct/BioGRID) [PMID 29128334]; DDOST (IntAct/BioGRID) [PMID 29128334]; DDRGK1 (BioGRID) [PMID 32807901]; DDX21 (IntAct/BioGRID) [PMID 29128334]; DHX30 (IntAct/BioGRID) [PMID 29128334]; DIABLO (BioGRID) [PMID 32877691]; DKC1 (IntAct/BioGRID) [PMID 29128334]; DLAT (BioGRID) [PMID 32877691]; DLST (BioGRID) [PMID 32877691]; DNAJA3 (BioGRID) [PMID 33957083]; DNAJC11 (BioGRID) [PMID 32877691]; DNAJC30 (BioGRID) [PMID 33957083]; DNAJC4 (BioGRID) [PMID 33957083].
COX15 interacts with DPY19L1 (IntAct/BioGRID) [PMID 29128334]; DYNC1H1 (IntAct/BioGRID) [PMID 29128334]; DYNLL1 (IntAct/BioGRID) [PMID 29128334]; ECHS1 (BioGRID) [PMID 32877691]; ECSIT (BioGRID) [PMID 32877691]; EEF1E1 (IntAct/BioGRID) [PMID 29128334]; EIF2AK2 (IntAct/BioGRID) [PMID 29128334]; EIF4A3 (IntAct/BioGRID) [PMID 29128334]; ELAC2 (BioGRID) [PMID 32877691]; ELAVL1 (IntAct/BioGRID) [PMID 29128334]; EMD (IntAct/BioGRID) [PMID 29128334]; ERH (IntAct/BioGRID) [PMID 29128334]; ERLIN1 (IntAct/BioGRID) [PMID 29128334]; ERLIN2 (IntAct/BioGRID) [PMID 29128334]; ETFA (IntAct/BioGRID) [PMID 29128334, 32877691]; FAM162A (BioGRID) [PMID 32877691]; FASN (IntAct/BioGRID) [PMID 29128334]; FBL (IntAct/BioGRID) [PMID 29128334]; FKBP8 (BioGRID) [PMID 32877691]; FLOT1 (IntAct/BioGRID) [PMID 29128334]; FLOT2 (IntAct/BioGRID) [PMID 29128334]; GANAB (IntAct/BioGRID) [PMID 29128334]; GART (IntAct/BioGRID) [PMID 29128334]; GLS (BioGRID) [PMID 32877691]; GNAI1 (IntAct/BioGRID) [PMID 29128334].
COX15 interacts with GNB1 (IntAct/BioGRID) [PMID 29128334]; GPR182 (BioGRID) [PMID 33961781]; GSN (IntAct/BioGRID) [PMID 29128334]; GUF1 (BioGRID) [PMID 32877691]; H1-0 (IntAct/BioGRID) [PMID 29128334]; H1-10 (IntAct/BioGRID) [PMID 29128334]; H2AC4 (IntAct/BioGRID) [PMID 29128334]; H2AC8 (IntAct/BioGRID) [PMID 29128334]; H2AZ2 (IntAct/BioGRID) [PMID 29128334]; H2BC1 (IntAct/BioGRID) [PMID 29128334]; H2BC10 (IntAct/BioGRID) [PMID 29128334]; H2BC4 (IntAct/BioGRID) [PMID 29128334]; H2BC5 (BioGRID) [PMID 29128334]; H2BC6 (IntAct/BioGRID) [PMID 29128334]; H2BC7 (IntAct/BioGRID) [PMID 29128334]; H2BC8 (IntAct/BioGRID) [PMID 29128334]; HNRNPA1 (IntAct/BioGRID) [PMID 29128334]; HNRNPA1L2 (IntAct/BioGRID) [PMID 29128334]; HNRNPAB (IntAct/BioGRID) [PMID 29128334]; HNRNPDL (IntAct/BioGRID) [PMID 29128334]; HNRNPH3 (IntAct/BioGRID) [PMID 29128334]; HNRNPUL1 (IntAct/BioGRID) [PMID 29128334]; HNRNPUL2 (IntAct/BioGRID) [PMID 29128334]; HSCB (IntAct/BioGRID) [PMID 28380382]; HSP90AB3P (IntAct) [PMID 29128334].
COX15 interacts with HSP90B1 (IntAct/BioGRID) [PMID 29128334]; HTRA2 (IntAct/BioGRID) [PMID 31617661]; IARS1 (IntAct/BioGRID) [PMID 29128334]; IARS2 (BioGRID) [PMID 32877691]; ILF2 (IntAct/BioGRID) [PMID 29128334]; IMMP1L (IntAct/BioGRID) [PMID 31617661]; IMMP2L (IntAct/BioGRID) [PMID 31617661]; IMMT (IntAct/BioGRID) [PMID 29128334, 32877691]; IRS4 (IntAct/BioGRID) [PMID 29128334]; KCNK1 (BioGRID) [PMID 33961781]; KGD4 (BioGRID) [PMID 32877691]; KIF1A (IntAct/BioGRID) [PMID 29128334]; LACTB (IntAct/BioGRID) [PMID 31617661]; LAMTOR3 (BioGRID) [PMID 22939629]; LDHA (IntAct/BioGRID) [PMID 29128334]; LETM1 (BioGRID) [PMID 32877691]; LMNB1 (IntAct/BioGRID) [PMID 29128334]; LMNB2 (IntAct/BioGRID) [PMID 29128334]; LRPPRC (BioGRID) [PMID 32877691]; MACROH2A2 (IntAct/BioGRID) [PMID 29128334]; MAX (BIND) [PMID 12808131]; MCUR1 (BioGRID) [PMID 32877691]; MDH2 (BioGRID) [PMID 32877691]; METTL14 (BioGRID) [PMID 36597993]; MMAB (BioGRID) [PMID 32877691].
COX15 interacts with MOB2 (IntAct/BioGRID) [PMID 29128334]; MRPL12 (BioGRID) [PMID 32877691]; MRPL14 (IntAct) [PMID 23260140]; MRPL15 (BioGRID) [PMID 22939629]; MRPL21 (BioGRID) [PMID 32877691]; MRPL27 (BioGRID) [PMID 32877691]; MRPL37 (BioGRID) [PMID 32877691]; MRPL39 (BioGRID) [PMID 32877691]; MRPL4 (BioGRID) [PMID 32877691]; MRPL41 (BioGRID) [PMID 32877691]; MRPL44 (BioGRID) [PMID 32877691]; MRPL49 (IntAct/BioGRID) [PMID 29128334]; MRPL50 (IntAct/BioGRID) [PMID 29128334]; MRPS10 (BioGRID) [PMID 32877691]; MRPS14 (BioGRID) [PMID 22939629, 32877691]; MRPS16 (BioGRID) [PMID 32877691]; MRPS17 (BioGRID) [PMID 32877691]; MRPS18B (BioGRID) [PMID 32877691]; MRPS2 (BioGRID) [PMID 32877691]; MRPS21 (IntAct/BioGRID) [PMID 29128334]; MRPS22 (BioGRID) [PMID 32877691]; MRPS23 (BioGRID) [PMID 32877691]; MRPS24 (BioGRID) [PMID 32877691]; MRPS25 (BioGRID) [PMID 32877691]; MRPS26 (BioGRID) [PMID 32877691].
COX15 interacts with MRPS27 (BioGRID) [PMID 32877691]; MRPS28 (BioGRID) [PMID 32877691]; MRPS31 (BioGRID) [PMID 32877691]; MRPS34 (BioGRID) [PMID 32877691]; MRPS35 (IntAct/BioGRID) [PMID 29128334, 32877691]; MRPS5 (BioGRID) [PMID 32877691]; MRPS6 (BioGRID) [PMID 32877691]; MRPS7 (BioGRID) [PMID 32877691]; MRPS9 (BioGRID) [PMID 32877691]; MRS2 (BioGRID) [PMID 32877691]; MT-CO2 (BioGRID) [PMID 32877691]; MTX2 (BioGRID) [PMID 32877691]; MYC (BIND) [PMID 12808131]; MYH11 (IntAct/BioGRID) [PMID 29128334]; MYL1 (IntAct/BioGRID) [PMID 29128334]; MYO1C (IntAct/BioGRID) [PMID 29128334]; MYO1D (IntAct/BioGRID) [PMID 29128334]; MYO6 (IntAct/BioGRID) [PMID 29128334]; NAP1L1 (IntAct/BioGRID) [PMID 29128334]; NDUFA12 (BioGRID) [PMID 22939629, 32877691]; NDUFA2 (BioGRID) [PMID 32877691]; NDUFA4 (IntAct/BioGRID) [PMID 29128334]; NDUFA5 (IntAct/BioGRID) [PMID 29128334, 32877691]; NDUFA6 (BioGRID) [PMID 32877691]; NDUFA7 (BioGRID) [PMID 32877691].
COX15 interacts with NDUFA8 (BioGRID) [PMID 32877691]; NDUFA9 (BioGRID) [PMID 22939629, 32877691]; NDUFAF2 (BioGRID) [PMID 32877691]; NDUFAF3 (BioGRID) [PMID 32877691]; NDUFAF4 (BioGRID) [PMID 32877691]; NDUFS1 (IntAct/BioGRID) [PMID 29128334, 32877691]; NDUFS2 (BioGRID) [PMID 32877691]; NDUFS3 (IntAct/BioGRID) [PMID 29128334, 32877691]; NDUFS4 (BioGRID) [PMID 22939629, 32877691]; NDUFS6 (BioGRID) [PMID 22939629, 32877691]; NDUFS7 (BioGRID) [PMID 32877691]; NDUFS8 (BioGRID) [PMID 22939629, 32877691]; NDUFV1 (BioGRID) [PMID 32877691]; NDUFV2 (BioGRID) [PMID 32877691]; NDUFV3 (BioGRID) [PMID 32877691]; NEFL (BioGRID) [PMID 32877691]; NHP2 (IntAct/BioGRID) [PMID 29128334]; NNT (BioGRID) [PMID 32877691]; NOLC1 (IntAct/BioGRID) [PMID 29128334]; NOP56 (IntAct/BioGRID) [PMID 29128334]; NOP58 (IntAct/BioGRID) [PMID 29128334]; OAT (IntAct/BioGRID) [PMID 29128334]; OCIAD1 (BioGRID) [PMID 32877691]; OGDH (BioGRID) [PMID 32877691]; OMA1 (IntAct/BioGRID) [PMID 31617661].
COX15 interacts with OPA1 (BioGRID) [PMID 32877691]; OXA1L (BioGRID) [PMID 32877691]; PABPC1 (IntAct/BioGRID) [PMID 29128334]; PABPC4 (IntAct/BioGRID) [PMID 29128334]; PAM16 (BioGRID) [PMID 32877691]; PARL (IntAct/BioGRID) [PMID 31617661, 32877691]; PDE2A (BioGRID) [PMID 33087821]; PDHB (IntAct/BioGRID) [PMID 29128334]; PEX19 (BioGRID) [PMID 32877691]; PFN1 (IntAct/BioGRID) [PMID 29128334]; PHB1 (BioGRID) [PMID 32877691]; PHB2 (BioGRID) [PMID 32877691, 34079125]; PJA2 (BioGRID) [PMID 35918402]; PLD3 (BioGRID) [PMID 35007762]; PLEKHA4 (BioGRID) [PMID 31091453]; PLGRKT (IntAct/BioGRID) [PMID 29568061]; PNN (IntAct/BioGRID) [PMID 29128334]; POTEKP (IntAct) [PMID 29128334]; PPIA (IntAct/BioGRID) [PMID 29128334]; PPM1B (IntAct/BioGRID) [PMID 29128334]; PRDX3 (IntAct/BioGRID) [PMID 29128334]; PRDX4 (IntAct/BioGRID) [PMID 29128334]; PRDX6 (IntAct/BioGRID) [PMID 29128334]; PRPH (IntAct/BioGRID) [PMID 29128334]; PSMA4 (IntAct/BioGRID) [PMID 29128334].
COX15 interacts with PTBP1 (IntAct/BioGRID) [PMID 29128334]; PTCD3 (BioGRID) [PMID 32877691]; PTPMT1 (BioGRID) [PMID 32877691]; PYCR2 (BioGRID) [PMID 32877691]; QPCTL (IntAct/BioGRID) [PMID 29128334]; RAB7A (IntAct/BioGRID) [PMID 29128334]; RALY (IntAct/BioGRID) [PMID 29128334]; RBBP4 (IntAct/BioGRID) [PMID 29128334]; RBMXL2 (IntAct/BioGRID) [PMID 29128334]; RCN2 (IntAct/BioGRID) [PMID 29128334]; RHOA (IntAct/BioGRID) [PMID 29128334]; RMND1 (BioGRID) [PMID 32877691]; RNF4 (BioGRID) [PMID 29180619]; RNPS1 (IntAct/BioGRID) [PMID 29128334]; RPL10A (IntAct/BioGRID) [PMID 29128334]; RPL12 (IntAct/BioGRID) [PMID 29128334]; RPL26 (IntAct/BioGRID) [PMID 29128334]; RPL26L1 (IntAct/BioGRID) [PMID 29128334]; RPL27 (IntAct/BioGRID) [PMID 29128334]; RPL28 (IntAct/BioGRID) [PMID 29128334]; RPL30 (IntAct/BioGRID) [PMID 29128334]; RPL32 (IntAct/BioGRID) [PMID 29128334]; RPL35 (IntAct/BioGRID) [PMID 29128334]; RPL35A (IntAct/BioGRID) [PMID 29128334]; RPL36 (IntAct/BioGRID) [PMID 29128334].
COX15 interacts with RPN1 (IntAct/BioGRID) [PMID 29128334]; RPN2 (IntAct/BioGRID) [PMID 29128334]; RRP12 (IntAct/BioGRID) [PMID 29128334]; RTCB (IntAct/BioGRID) [PMID 29128334]; RTRAF (IntAct/BioGRID) [PMID 29128334]; SAFB (IntAct/BioGRID) [PMID 29128334]; SAFB2 (IntAct/BioGRID) [PMID 29128334]; SAMM50 (BioGRID) [PMID 32877691]; SAP18 (IntAct/BioGRID) [PMID 29128334]; SCO1 (IntAct/BioGRID) [PMID 29568061, 32877691]; SCYL2 (IntAct/BioGRID) [PMID 29128334]; SERPINH1 (IntAct/BioGRID) [PMID 29128334]; SET (IntAct/BioGRID) [PMID 29128334]; SF3B6 (IntAct/BioGRID) [PMID 29128334]; SFXN1 (IntAct/BioGRID) [PMID 23260140, 29128334, 29568061, 34079125]; SFXN4 (IntAct) [PMID 23260140]; SHMT2 (BioGRID) [PMID 32877691]; SLC1A1 (BioGRID) [PMID 33961781]; SLC1A5 (IntAct/BioGRID) [PMID 29128334]; SLC25A11 (IntAct/BioGRID) [PMID 23260140, 29128334]; SLC25A12 (BioGRID) [PMID 32877691]; SLC25A19 (IntAct) [PMID 23260140]; SLC25A24 (IntAct) [PMID 23260140]; SLC25A3 (IntAct/BioGRID) [PMID 23260140, 29128334]; SLC25A4 (IntAct/BioGRID) [PMID 29128334].
COX15 interacts with SLC25A40 (BioGRID) [PMID 32877691]; SLC25A5 (IntAct/BioGRID) [PMID 29128334]; SLC25A51 (BioGRID) [PMID 32877691]; SLC25A6 (IntAct/BioGRID) [PMID 29128334]; SLC2A1 (BioGRID) [PMID 33961781]; SLC30A9 (BioGRID) [PMID 32877691]; SMARCA5 (IntAct/BioGRID) [PMID 29128334]; SNRPGP15 (IntAct) [PMID 29128334]; SRPK1 (IntAct/BioGRID) [PMID 29128334]; SSBP1 (IntAct/BioGRID) [PMID 29128334]; SSR4 (IntAct/BioGRID) [PMID 29128334]; STOML2 (IntAct/BioGRID) [PMID 29128334, 32877691]; SUPT16H (IntAct/BioGRID) [PMID 29128334]; SURF1 (BioGRID) [PMID 22939629, 32877691]; SURF6 (IntAct/BioGRID) [PMID 29128334]; TACO1 (BioGRID) [PMID 32877691]; TECR (IntAct/BioGRID) [PMID 29128334]; TFRC (IntAct/BioGRID) [PMID 29128334]; THRAP3 (IntAct/BioGRID) [PMID 29128334]; TIMM13 (BioGRID) [PMID 32877691]; TIMM29 (BioGRID) [PMID 32877691]; TIMM44 (BioGRID) [PMID 32877691]; TIMM50 (IntAct) [PMID 23260140]; TIMMDC1 (BioGRID) [PMID 32877691]; TMED10 (IntAct/BioGRID) [PMID 29128334].
COX15 interacts with TMEM65 (IntAct) [PMID 23260140]; TMOD3 (IntAct/BioGRID) [PMID 29128334]; TMPRSS4 (BioGRID) [PMID 34709727]; TOMM7 (BioGRID) [PMID 22939629]; TOP1 (IntAct/BioGRID) [PMID 29128334]; TOP2A (IntAct/BioGRID) [PMID 29128334]; TOP2B (IntAct/BioGRID) [PMID 29128334]; TOX3 (BioGRID) [PMID 32877691]; TPM1 (IntAct/BioGRID) [PMID 29128334]; TPM3 (IntAct) [PMID 29128334]; TRAP1 (IntAct/BioGRID) [PMID 29128334, 34079125]; TRIM25 (BioGRID) [PMID 29117863]; TRIM28 (IntAct/BioGRID) [PMID 29128334]; TRIM67 (BioGRID) [PMID 36215168]; TSPAN15 (BioGRID) [PMID 33961781]; TXN (IntAct/BioGRID) [PMID 29128334]; UQCRC2 (IntAct/BioGRID) [PMID 29128334]; USP2-AS1 (BioGRID) [PMID 36359803]; VARS2 (BioGRID) [PMID 32877691]; VDAC1 (IntAct/BioGRID) [PMID 29128334]; VDAC2 (IntAct/BioGRID) [PMID 29128334]; VDAC3 (IntAct/BioGRID) [PMID 29128334]; VIPR1 (BioGRID) [PMID 33961781]; VIPR2 (BioGRID) [PMID 33961781]; XRCC6 (IntAct/BioGRID) [PMID 29128334].
COX15 interacts with YME1L1 (IntAct/BioGRID) [PMID 31617661, 32877691]; YWHAE (IntAct/BioGRID) [PMID 29128334]; ZC3HAV1 (IntAct/BioGRID) [PMID 29128334].
COX15 is in a complex with CMC1 (CORUM) [PMID 23260140]; COA1 (CORUM) [PMID 23260140]; COA3 (CORUM) [PMID 23260140]; COX14 (CORUM) [PMID 23260140]; COX16 (CORUM) [PMID 23260140]; COX4I1 (CORUM) [PMID 23260140]; COX5A (CORUM) [PMID 23260140]; COX6C (CORUM) [PMID 23260140]; MT-CO1 (CORUM) [PMID 23260140]; MT-CO2 (CORUM) [PMID 23260140]; MT-CO3 (CORUM) [PMID 23260140]; SURF1 (CORUM) [PMID 23260140]; TIMM21 (CORUM) [PMID 23260140].